Organism: Mus musculus
Source: MSigDB 2026.2.Mm, GO molecular function

Members (17):
Mrgpra2a Mrgpra3 Mrgpra4 Mrgpra9 Mrgprb1 Mrgprb2 Mrgprb3 Mrgprb4 Mrgprb5 Mrgprb8 Mrgprx2 Npbwr1 Oprd1 Oprk1 Oprl1 Oprm1 Sigmar1

Gene list: GOMF_G_PROTEIN_COUPLED_OPIOID_RECEPTOR_ACTIVITY
G protein-coupled opioid receptor activity
Exact source: GO:0004985
